# TG(16:1(9Z)/20:2n6/20:4(5Z,8Z,11Z,14Z))

Organism: Homo sapiens
Source: Harmonizome dataset HMDB Metabolites of Enzymes
Set type: metabolite
Association: protein-metabolite associations by manual literature curation
Measurement: association by literature curation

Genes (34):
APOA1 APOA4 APOA5 APOB APOC3 APOE CD36 CEL CES1 CETP CPT1A CPT1B CPT2 DGAT1 DGAT2 LIPA LIPC LIPE LIPF LIPG LPL MGLL MOGAT1 MOGAT2 MOGAT3
MTTP P4HB PLB1 PNLIP PNLIPRP1 PNLIPRP2 PNPLA3 PNPLA4 SLC27A1

Link: http://www.hmdb.ca/metabolites/HMDB48798
